Set: PMC6547541-13059 2019 1713 MOESM2 ESM.xlsx-PageRank DN-Unnamed 66
Species: Homo sapiens
Database: Enrichr library Rummagene signatures
Study: PMC6547541
Set type: gene sets mined from supplementary tables of open-access papers
Resource: https://rummagene.com/

Labelled down (51):
SMARCB1, PPRC1, SMO, SMYD3, ZBTB7A, PRKD2, TCF19, TNIP2, WDR5, OVOL1, RTF1, STRAP, RBPJ, YAP1, ZFHX3, ILK, SCRT2, SAV1, P2RY1, SMARCD3, REL, PROX1, NFYC, NACC1, H1-2,
TRIM8, SNAPC5, NOS1, TSKU, LEFTY1, SMAD1, PTK2B, IRAK1, USP16, PAWR, SETD1B, PRKCSH, RNH1, NR2F6, U2AF2, STK16, PIM1, LANCL2, TOP1, PTPN22, SALL2, TCF3, TBL1X, WWC1, TBL1Y,
USP21
